Organism: Gallus gallus
Source: Gene Ontology annotations
Aspect: cellular component
Evidence codes: IEA electronic annotation

Genes annotated directly (1):
- A0A8V0XKC1: part of, IEA

GO term: MutLgamma complex
A heterodimer involved in the recognition of base-base and small insertion/deletion mismatches. In S. cerevisiae the complex consists of two subunits, Mlh1 and Mlh3.
Identifier: GO:0097587
Parent terms: is a mismatch repair complex
